Organism: Homo sapiens
Source: Harmonizome
curated annotations of genes with biological processes

## modulation of catalytic activity in other organism involved in symbiotic interaction
The process in which an organism effects a change in enzyme activity in a second organism, where the two organisms are in a symbiotic interaction. (Gene Ontology, GO_0052203)
Genes: APCS, PTX3

## negative regulation of zinc ion transport
Any process that stops, prevents, or reduces the frequency, rate or extent of the directed movement of zinc ions (Zn2+) into, out of or within a cell, or between cells, by means of some agent such as a transporter or pore. (Gene Ontology, GO_0071582)
Genes: PIK3C2A, SLC30A1

## regulation of growth hormone receptor signaling pathway
Any process that modulates the rate, frequency or extent of the growth hormone receptor signaling pathway. The growth hormone receptor signaling pathway is the series of molecular signals generated as a consequence of growth hormone receptor binding to its physiological ligand. (Gene Ontology, GO_0060398)
Genes: GHRL, JAK2, LEPROT, MBD5

## regulation of eif2 alpha phosphorylation by heme
Any process that modulates the rate, frequency, or extent of eIF2 alpha phosphorylation as a result of heme levels. (Gene Ontology, GO_0010999)
Genes: EIF2AK1, FECH

## negative regulation of telomere maintenance via semi-conservative replication
Any process that stops, prevents, or reduces the frequency, rate or extent of the semi-conservative replication of telomeric DNA. (Gene Ontology, GO_0032214)
Genes: TERF1, TERF2

## negative regulation of protein k63-linked ubiquitination
Any process that stops, prevents or reduces the frequency, rate or extent of protein K63-linked ubiquitination. (Gene Ontology, GO_1900045)
Genes: OTUB1, PARP10, TRIP12, UBR5

## hepatocyte growth factor receptor signaling pathway
The series of molecular signals generated as a consequence of the hepatocyte growth factor receptor binding to one of its physiological ligands. (Gene Ontology, GO_0048012)
Genes: BCAR1, HGF, MET, MUC20, NRP1, SIRT2

## negative regulation of cd8-positive, alpha-beta t cell activation
Any process that stops, prevents or reduces the frequency, rate or extent of CD8-positive, alpha-beta T cell activation. (Gene Ontology, GO_2001186)
Genes: LILRB1

## type i interferon biosynthetic process
The chemical reactions and pathways resulting in the formation of any type I interferon. Type I interferons include the interferon-alpha, beta, delta, episilon, zeta, kappa, tau, and omega gene families. (Gene Ontology, GO_0045351)
Genes: IFNAR1, IRF3, IRF7, IRF9

## positive regulation of metanephric dct cell differentiation
Any process that activates or increases the frequency, rate or extent of metanephric DCT cell differentiation. (Gene Ontology, GO_2000594)
Genes: PAX2, PAX8

## negative regulation of mitotic cell cycle, embryonic
Any process that stops, prevents or reduces the rate or extent of progression through the embryonic mitotic cell cycle. (Gene Ontology, GO_0045976)
Genes: CTNNB1, FZD3

## regulation of corticotropin-releasing hormone secretion
Any process that modulates the frequency, rate or extent of corticotropin-releasing hormone secretion. (Gene Ontology, GO_0043397)
Genes: HTR2C, TNFSF11

## regulation of timing of subpallium neuron differentiation
The process controlling the timing and/or rate at which a relatively unspecialized cell in the subpallium acquires features of a neuron. The subpallium is the base region of the telencephalon. (Gene Ontology, GO_0060165)
Genes: ASCL1

## negative regulation of molecular function in other organism involved in symbiotic interaction
Any process in which an organism stops, prevents, or reduces the frequency, rate or extent of the functional activity of proteins in a second organism, where the two organisms are in a symbiotic interaction. (Gene Ontology, GO_0052204)
Genes: APCS, PTX3

## regulation of granulocyte colony-stimulating factor production
Any process that modulates the frequency, rate, or extent of production of granulocyte colony-stimulating factor. (Gene Ontology, GO_0071655)
Genes: CD34, ISL1

## positive regulation of antigen processing and presentation of peptide antigen via mhc class ii
Any process that activates or increases the frequency, rate, or extent of antigen processing and presentation of peptide antigen via MHC class II. (Gene Ontology, GO_0002588)
Genes: PYCARD, TREM2

## positive regulation of cell proliferation involved in heart valve morphogenesis
Any process that increases the rate, frequency or extent of cell proliferation that contributes to the shaping of a heart valve. (Gene Ontology, GO_0003251)
Genes: SMAD4

## polysaccharide assembly with mhc class ii protein complex
The binding of a polysaccharide to the antigen binding groove of an MHC class II protein complex. (Gene Ontology, GO_0002506)
Genes: HLA-DRA, HLA-DRB1

## regulation of gamma-aminobutyric acid secretion
Any process that modulates the frequency, rate or extent of the regulated release of gamma-aminobutyric acid. (Gene Ontology, GO_0014052)
Genes: GRIK1, HRH3, HTR6, P2RX7, SLC6A1, TRH

## regulation of t-helper 2 cell cytokine production
Any process that modulates the frequency, rate or extent of T-helper 2 cell cytokine production. (Gene Ontology, GO_2000551)
Genes: IFNA2, IFNB1, PRKCZ, RSAD2, XCL1

## cell migration to the midline involved in heart development
The orderly movement of a cell toward the midline that contributes to the progression of the heart over time. (Gene Ontology, GO_0003318)
Genes: MESP1

## regulation by virus of viral protein levels in host cell
Any virus-mediated process that modulates the levels of viral proteins in a cell. (Gene Ontology, GO_0046719)
Genes: DDB1, HACD3, STAT1, STAU1, TBC1D20

## positive regulation of tumor necrosis factor-mediated signaling pathway
Any process that activates or increases the frequency, rate or extent of tumor necrosis factor-mediated signaling pathway. (Gene Ontology, GO_1903265)
Genes: PRKN

## negative regulation of chemokine (c-c motif) ligand 5 production
Any process that stops, prevents, or reduces the frequency, rate, or extent of production of chemokine (C-C motif) ligand 5. (Gene Ontology, GO_0071650)
Genes: MUL1

## positive regulation of double-strand break repair
Any process that activates or increases the frequency, rate or extent of double-strand break repair. (Gene Ontology, GO_2000781)
Genes: FOXM1, NUDT16, SETMAR, SPIDR

## positive regulation of immature t cell proliferation in thymus
Any process that activates or increases the frequency, rate or extent of immature T cell proliferation in the thymus. (Gene Ontology, GO_0033092)
Genes: FOXP3, SHH

## negative regulation of male germ cell proliferation
Any process that stops, prevents or reduces the frequency, rate or extent of male germ cell proliferation. (Gene Ontology, GO_2000255)
Genes: PRDX4

## cellular response to prostaglandin d stimulus
Any process that results in a change in state or activity of a cell (in terms of movement, secretion, enzyme production, gene expression, etc.) as a result of a prostagladin D stimulus. (Gene Ontology, GO_0071799)
Genes: AKR1C2, AKR1C3, PTGDR, PTGFR, TNC

## canonical wnt signaling pathway involved in mesenchymal stem cell differentiation
The series of molecular signals initiated by binding of a Wnt protein to a frizzled family receptor on the surface of the target cell, followed by propagation of the signal via beta-catenin, and ending with a change in transcription of target genes involved in mesenchymal stem cell differentiation. (Gene Ontology, GO_0044338)
Genes: FZD1, WNT3

## regulation of er-associated ubiquitin-dependent protein catabolic process
Any process that modulates the frequency, rate or extent of ER-associated ubiquitin-dependent protein catabolic process. (Gene Ontology, GO_1903069)
Genes: HERPUD1, SVIP, USP14


Collection: GO Biological Process Annotations
